Organism: Xenopus tropicalis
Source: Alliance of Genome Resources disease annotations
Evidence codes: IEA electronic annotation

Associated genes (1):
- hax1 (HCLS1 associated protein X-1): implicated via orthology, IEA based on HAX1 (Hsa)

Disease: severe congenital neutropenia 3
A severe congenital neutropenia characterized by bone marrow failure resulting in low numbers of neutrophils, increased susceptibility to bacterial and fungal infections, and increased risk of developing myelodysplastic syndrome or acute myeloid leukemia that has material basis in homozygous or compound heterozygous mutation in the HAX1 gene on chromosome 1q21.3.
Identifier: DOID:0112133
Synonyms: autosomal dominant or sporadic congenital neutropenia; congenital agranulocytosis; infantile agranulocytosis; infantile genetic agranulocytosis; Kostmann's agranulocytosis; Kostmann's syndrome
Parent terms: is a severe congenital neutropenia; is a autosomal recessive disease
